# regulation of endothelial cell chemotaxis to fibroblast growth factor (GO:2000544)

Organism: Mus musculus
Source: miEAA, GO Annotations indirect mature

microRNAs (3):
mmu-miR-16-5p mmu-miR-15a-5p mmu-miR-7b-5p
